CDK2AP2
Homo sapiens, Harmonizome dataset Pathway Commons Protein-Protein Interactions

cyclin-dependent kinase 2 associated protein 2. This gene encodes a protein that interacts with cyclin-dependent kinase 2 associated protein 1. Pseudogenes associated with this gene are located on chromosomes 7 and 9. Alternatively spliced transcript variants have been observed for this gene. [provided by RefSeq, Dec 2012] (NCBI Entrez Gene Database, 10263)

Link: http://www.ncbi.nlm.nih.gov/gene/10263
Set type: interacting protein
Association: protein-protein associations from low-throughput or high-throughput protein-protein interaction data
Measurement: association by data aggregation

Genes (56):
A2M APP BRMS1 CDK2AP1 CDYL CHD4 DBN1 DNTTIP1 EED EEF1G EHMT1 EHMT2 GATAD2A GATAD2B GSE1 HDAC1 HDAC2 HMG20A HMG20B HNF4A HSF4 IKZF1 KDM1A MBD2 MBD3
MBTPS1 MIDEAS MIER1 MIER2 MIER3 MTA1 MTA2 MTA3 NRF1 PHF21A PYCR1 RBBP4 RBBP7 RCC1 RCOR1 RCOR2 RCOR3 RERE RPLP1 RREB1 SAP30 SAP30L SIN3A SIN3B TRA2A
WARS1 WIZ YIF1A ZBTB48 ZMYM2 ZMYM3
